Organism: Homo sapiens
Source: Harmonizome dataset HMDB Metabolites of Enzymes
Set type: metabolite
Association: protein-metabolite associations by manual literature curation
Measurement: association by literature curation

Genes (34):
- LIPG (lipase G, endothelial type)
- CETP (cholesteryl ester transfer protein)
- CPT2 (carnitine palmitoyltransferase 2)
- PNPLA4 (patatin like domain 4, phospholipase and triacylglycerol lipase)
- SLC27A1 (solute carrier family 27 member 1)
- CES1 (carboxylesterase 1)
- APOB (apolipoprotein B)
- PNLIP (pancreatic lipase)
- APOE (apolipoprotein E)
- MOGAT3 (monoacylglycerol O-acyltransferase 3)
- PNPLA3 (patatin like domain 3, 1-acylglycerol-3-phosphate O-acyltransferase)
- LIPF (lipase F, gastric type)
- MOGAT1 (monoacylglycerol O-acyltransferase 1)
- PNLIPRP2 (pancreatic lipase related protein 2 (gene/pseudogene))
- MOGAT2 (monoacylglycerol O-acyltransferase 2)
- APOC3 (apolipoprotein C3)
- APOA1 (apolipoprotein A1)
- CPT1B (carnitine palmitoyltransferase 1B)
- PLB1 (phospholipase B1)
- MTTP (microsomal triglyceride transfer protein)
- APOA5 (apolipoprotein A5)
- P4HB (prolyl 4-hydroxylase subunit beta)
- DGAT1 (diacylglycerol O-acyltransferase 1)
- MGLL (monoglyceride lipase)
- CPT1A (carnitine palmitoyltransferase 1A)
- APOA4 (apolipoprotein A4)
- PNLIPRP1 (pancreatic lipase related protein 1)
- LIPC (lipase C, hepatic type)
- CEL (carboxyl ester lipase)
- LIPA (lipase A, lysosomal acid type)
- LPL (lipoprotein lipase)
- LIPE (lipase E, hormone sensitive type)
- CD36 (CD36 molecule (CD36 blood group))
- DGAT2 (diacylglycerol O-acyltransferase 2)

Gene set: TG(16:1(9Z)/16:1(9Z)/20:2n6)
Link: http://www.hmdb.ca/metabolites/HMDB48598
